# regulation of sister chromatid cohesion

Organism: Macaca mulatta
Source: Gene Ontology annotations
Aspect: biological process
Evidence codes: IEA electronic annotation

Any process that modulates the frequency, rate or extent of sister chromatid cohesion.

Genes annotated directly (1):
- BUB1 (BUB1 mitotic checkpoint serine/threonine kinase): involved in, IEA

Further genes annotated to more specific terms (14):
FEN1, NAA10, TNKS, ATRX, DDX11, CTNNB1, WAPL, NSMCE2, TRIR, MACROH2A1, AXIN2, RAD21, SLF2, SLF1

Identifier: GO:0007063
Parent terms: is a regulation of cell cycle process; is a regulation of chromosome organization
Regulates: regulates sister chromatid cohesion
Child terms with annotated genes: regulation of maintenance of sister chromatid cohesion (9); negative regulation of sister chromatid cohesion (5); positive regulation of sister chromatid cohesion (8); regulation of centromeric sister chromatid cohesion (4)
